Organism: Homo sapiens
Source: Rat Genome Database Pathway Ontology annotations
Evidence codes: EXP inferred from experiment; TAS traceable author statement

Genes annotated directly (1):
- VKORC1 (vitamin K epoxide reductase complex subunit 1): EXP from SMPDB; TAS PMID:26287237

Genes annotated directly: EXP from SMPDB (19):
- COL1A1 (collagen type I alpha 1 chain)
- FGG (fibrinogen gamma chain)
- KLKB1 (kallikrein B1)
- F9 (coagulation factor IX)
- GGCX (gamma-glutamyl carboxylase)
- PLAT (plasminogen activator, tissue type)
- PLG (plasminogen)
- FGA (fibrinogen alpha chain)
- F5 (coagulation factor V)
- F13B (coagulation factor XIII B chain)
- F12 (coagulation factor XII)
- F13A1 (coagulation factor XIII A chain)
- F2 (coagulation factor II, thrombin)
- FGB (fibrinogen beta chain)
- F8 (coagulation factor VIII)
- F7 (coagulation factor VII)
- F10 (coagulation factor X)
- F3 (coagulation factor III, tissue factor)
- F11 (coagulation factor XI)

Pathway: warfarin pharmacodynamics pathway
The pathway of warfarin-target interaction and of the biochemical or physiological responses to drug. Warfarin is used as anticoagulant that antagonizes the vitamin K dependent clotting pathway. Genetic variations can cause differences in the response of the organism to the drug.
Identifier: PW:0000731
Parent terms: is a warfarin drug pathway
